# SFN

Organism: Homo sapiens
Source: Harmonizome dataset NURSA Protein-Protein Interactions
Set type: interacting protein
Association: protein-protein associations by co-occurrence of proteins in complexes recovered using IP-MS
Measurement: protein complex by immuno-precipitation followed by mass spectrometry

stratifin.  (NCBI Entrez Gene Database, 2810)

Genes (7):
SERPINB4, PTBP2, CEP97, ATR, APPL1, SERPINB13, MAP4

Link: http://www.ncbi.nlm.nih.gov/gene/2810
